Euarchontoglires
Mus musculus, miEAA, MirGeneDB node locus precursor

microRNAs (3):
mmu-mir-3544, mmu-mir-511, mmu-mir-770
